Organism: Caenorhabditis elegans
Source: WormEnrichr library Phenotype AutoRIF
Set type: genes linked to the term through PubMed papers that mention both

Genes (11):
- aex-3 (MAP kinase-activating death domain protein)
- C56E6.2 (Ras-related protein Rab-21)
- epi-1 (Laminin-like protein epi-1)
- mak-2 (MAP kinase-activated protein kinase mak-2)
- nmr-1 (LITAF domain-containing protein)
- rpm-1 (E3 ubiquitin-protein ligase rpm-1)
- sel-12 (Presenilin sel-12)
- unc-115 (Actin-binding lim zn-finger protein limatin involved in axon guidance)
- unc-33 (Amidohydrolase-related domain-containing protein;Protein unc-33)
- unc-44 (AO66 ankyrin;Ankyrin-2;Trans-sialidase;UNC-44;ZU5 domain-containing protein)
- unc-52 (Basement membrane proteoglycan;Basement membrane-specific heparan sulfate proteoglycan core protein;Ig-like domain-containing protein)

Gene set: neuron development variant
